hereditary spastic paraplegia 63
Rattus norvegicus, Rat Genome Database disease ontology annotations

A hereditary spastic paraplegia that has material basis in mutation in the AMPD2 gene on chromosome 1p13.

Identifier: DOID:0110814
Synonyms: autosomal recessive spastic paraplegia 63; spastic paraplegia 63; SPG63
Parent terms: is a autosomal recessive disease; is a hereditary spastic paraplegia
Evidence codes: ISO sequence orthology

Genes annotated directly (1):
- Ampd2 (adenosine monophosphate deaminase 2): ISO from OMIM; ISO from ClinVar PMID:16199547
